ribonucleoside-diphosphate reductase activity
Bos taurus, Gene Ontology annotations

Catalysis of the formation of 2'-deoxyribonucleoside diphosphate from ribonucleoside diphosphate, using either thioredoxin disulfide or glutaredoxin disulfide as an acceptor.

Identifier: GO:0061731
Synonyms: ribonucleoside 5'-diphosphate reductase activity; ribonucleotide diphosphate reductase activity
Parent terms: is a oxidoreductase activity, acting on CH or CH2 groups, disulfide as acceptor
Child terms with annotated genes: ribonucleoside-diphosphate reductase activity, thioredoxin disulfide as acceptor (3); ribonucleoside-diphosphate reductase activity, glutaredoxin disulfide as acceptor (1)
Aspect: molecular function
Evidence codes: IEA electronic annotation

Genes annotated directly (1):
- RRM1 (ribonucleotide reductase catalytic subunit M1): enables, IEA

Further genes annotated to more specific terms (2):
RRM2, RRM2B
